Organism: Mus musculus
Source: miEAA, GO Annotations indirect mature

microRNAs (1):
mmu-miR-122-5p

microRNA set: chylomicron (GO:0042627)
